microRNA: mmu-miR-470
Species: Mus musculus
Database: miRecords validated targets

Validated targets (2):
- Nanog (Nanog homeobox): PMID 18806776
- Pou5f1 (POU domain, class 5, transcription factor 1): PMID 18806776
